Organism: Xenopus tropicalis
Source: Gene Ontology annotations
Aspect: molecular function
Evidence codes: IBA biological aspect of ancestor

Genes annotated directly (1):
- ebi3 (Epstein-Barr virus induced 3): enables, IBA

GO term: interleukin-27 receptor binding
Binding to an interleukin-27 receptor.
Identifier: GO:0045523
Parent terms: is a cytokine receptor binding
